mitophagy abnormal
Caenorhabditis elegans, WormBase phenotype annotations

Animals exhibit variations in mitophagy, the selective autophagy process in which a mitochondrion is degraded by macroautophagy, compared to control.

Identifier: WBPhenotype:0002572
Synonyms: mitophagy variant
Parent terms: is a autophagy variant
Child terms with annotated genes: mitophagy reduced (3)

Genes whose perturbation gives this phenotype (3):
- mec-12 (Detyrosinated tubulin alpha-3 chain): (allele) WBPaper00066879
- rict-1 (RICTOR_N domain-containing protein;Rapamycin-insensitive companion of mTOR domain-containing protein): (allele) WBPaper00058809
- sgk-1 (Serine/threonine-protein kinase sgk-1): (allele) WBPaper00058809

Further genes annotated to more specific terms (3):
wrn-1 fndc-1 utp-20
